GO term: negative regulation of asexual sporulation resulting in formation of a cellular spore
Species: Aspergillus nidulans FGSC A4
Database: Gene Ontology annotations
Description: Any process that stops, prevents, or reduces the frequency, rate or extent of the formation of a cellular spore derived from the products of mitosis.
Identifier: GO:0043944
Parent terms: is a negative regulation of sporulation resulting in formation of a cellular spore; is a regulation of asexual sporulation resulting in formation of a cellular spore; is a negative regulation of asexual reproduction
Regulates: negatively regulates asexual sporulation resulting in formation of a cellular spore
Aspect: biological process
Evidence codes: IMP mutant phenotype

Genes annotated directly (3):
- AN0641: acts upstream of or within, IMP PMID:23480775
- ANIA_00082 (protein phnA): acts upstream of or within, IMP PMID:16467480
- ANIA_05028 (protein ppoC): acts upstream of or within, IMP PMID:15590815
